Organism: Homo sapiens
Source: miEAA, GO Annotations indirect mature

microRNAs (44):
hsa-miR-106b-5p, hsa-miR-1246, hsa-miR-125a-5p, hsa-miR-1277-5p, hsa-miR-130b-3p, hsa-miR-17-5p, hsa-miR-190a-3p, hsa-miR-200b-3p, hsa-miR-200c-3p, hsa-miR-20a-5p, hsa-miR-20b-5p, hsa-miR-26b-5p, hsa-miR-3201, hsa-miR-34a-5p, hsa-miR-3665, hsa-miR-374c-5p, hsa-miR-421, hsa-miR-429, hsa-miR-4311, hsa-miR-4428, hsa-miR-4475, hsa-miR-4724-5p, hsa-miR-4766-5p, hsa-miR-4791, hsa-miR-5011-5p,
hsa-miR-5192, hsa-miR-519a-3p, hsa-miR-519b-3p, hsa-miR-519c-3p, hsa-miR-519d-3p, hsa-miR-6165, hsa-miR-655-3p, hsa-miR-657, hsa-miR-6716-5p, hsa-miR-6739-5p, hsa-miR-6892-5p, hsa-miR-708-5p, hsa-miR-8076, hsa-miR-8084, hsa-miR-873-5p, hsa-miR-889-3p, hsa-miR-93-3p, hsa-miR-93-5p, hsa-miR-96-5p

microRNA set: endopeptidase complex (GO:1905369)
